Organism: Homo sapiens
Source: DSigDB
Evidence: approved drug, PubChem bioassay activity

Targets (36):
- ABCB1 (ATP binding cassette subfamily B member 1)
- ABHD5 (abhydrolase domain containing 5, lysophosphatidic acid acyltransferase)
- ALDH1A1 (aldehyde dehydrogenase 1 family member A1): Potency 31.6228 uM
- APAF1 (apoptotic peptidase activating factor 1)
- AR (androgen receptor): Potency 18.9959 uM; Potency 54.9067 uM
- BAZ2B (bromodomain adjacent to zinc finger domain 2B): Potency 44.6684 uM
- CBFB (core-binding factor subunit beta): Potency 24.3788 uM
- CYP19A1 (cytochrome P450 family 19 subfamily A member 1): Potency 1.086 uM; Potency 2.7519 uM; Potency 5.9557 uM
- CYP1A2 (cytochrome P450 family 1 subfamily A member 2)
- CYP2C19 (cytochrome P450 family 2 subfamily C member 19): Potency 3.9811 uM
- CYP2D6 (cytochrome P450 family 2 subfamily D member 6 (gene/pseudogene)): Potency 31.6228 uM
- CYP3A4 (cytochrome P450 family 3 subfamily A member 4): Potency 3.9811 uM
- DRD1 (dopamine receptor D1)
- DRD3 (dopamine receptor D3)
- ESR1 (estrogen receptor 1): Ratio Potency (uM) 1.13799 uM; Ratio Potency (uM) 2.68325 uM; Potency 2.8184 uM; Potency 6.007 uM
- GMNN (geminin DNA replication inhibitor): Potency 17.7828 uM
- GNA15 (G protein subunit alpha 15)
- HNF4A (hepatocyte nuclear factor 4 alpha)
- IL1B (interleukin 1 beta)
- KCNH2 (potassium voltage-gated channel subfamily H member 2): Potency 3.1623 uM; Potency 7.0795 uM
- KCNQ1 (potassium voltage-gated channel subfamily Q member 1)
- MDM2 (MDM2 proto-oncogene)
- MDM4 (MDM4 regulator of p53)
- MPHOSPH8 (M-phase phosphoprotein 8): Potency 17.7828 uM
- NR1I2 (nuclear receptor subfamily 1 group I member 2): Potency 14.1254 uM
- PLIN5 (perilipin 5)
- PPARD (peroxisome proliferator activated receptor delta): Potency 26.6011 uM
- PPP1CA (protein phosphatase 1 catalytic subunit alpha)
- RORC (RAR related orphan receptor C): Potency 29.8493 uM
- RUNX1 (RUNX family transcription factor 1): Potency 24.3788 uM
- TAAR1 (trace amine associated receptor 1)
- TDP1 (tyrosyl-DNA phosphodiesterase 1): Potency 14.9631 uM; Potency 18.3564 uM; Potency 20.5962 uM
- THPO (thrombopoietin): Potency 10.0 uM
- TP53 (tumor protein p53): Potency 19.9526 uM
- UBE2N (ubiquitin conjugating enzyme E2 N)
- VDR (vitamin D receptor): Ratio Potency (uM) 37.0375 uM; Potency 48.9183 uM

Compound: Tamoxifen citrate
